Organism: Rattus norvegicus
Source: Rat Genome Database disease ontology annotations
Evidence codes: ISO sequence orthology

Genes annotated directly (1):
- Lamb1 (laminin subunit beta 1): ISO from OMIM; ISO from ClinVar PMID:16199547

Disease: leukoencephalopathy with variable cortical brain malformations and/or hydrocephalus
A lissencephaly characterized by hydrocephalus, seizures, severely delayed psychomotor development, and cobblestone changes in the cortex, more severe in the posterior region, and subcortical band heterotopia that has material basis in homozygous or compound heterozygous mutation in the LAMB1 gene on chromosome 7q31.1.
Identifier: DOID:0112230
Synonyms: COBBLESTONE LISSENCEPHALY WITHOUT MUSCULAR OR OCULAR INVOLVEMENT; LAMB1-related condition; LIS5; lissencephaly 5
Parent terms: is a lissencephaly; is a autosomal recessive disease
